# D-Glucurono-6,3-lactone

Organism: Homo sapiens
Source: Harmonizome dataset HMDB Metabolites of Enzymes
Set type: metabolite
Association: protein-metabolite associations by manual literature curation
Measurement: association by literature curation

A glucuronolactone that has formula C6H8O6. (Chemical Entities of Biological Interest Ontology, CHEBI_18268)

Genes (8):
ALDH3A2 DSE GLCE ALDH1B1 ALDH7A1 ALDH9A1 ALDH1A3 ALDH2

Link: http://www.hmdb.ca/metabolites/HMDB06355
